Organism: Homo sapiens
Source: LncTarD

Positively regulated targets (3):
- SOX6 (SRY-box transcription factor 6): Ischemic stroke, ceRNA(miR-126), cell injury(+);apoptosis process(-); PMID 31060778
- MIR10B (microRNA 10b): Ovarian cancer, epithelial to mesenchymal transition(+);STAT3 signaling pathway(+);chemoresistance(+); PMID 32901049
- MYD88 (MYD88 innate immune signal transduction adaptor): Cardiovascular system disease, ceRNA(miR-489), apoptosis process(+); PMID 30188595, 24557880

Negatively regulated targets (2):
- MIR146A (microRNA 146a): Osteoarthritis, NF-kB signaling pathway(+);JAK1/STAT3 signaling pathway(+);inflammatory response(-); PMID 31026064
- MIR211 (microRNA 211): Hepatocellular carcinoma, sponge, PI3K/AKT signaling pathway(+);WNT/beta-catenin signaling pathway(+);cell viability(+);cell proliferation(+);epithelial to mesenchymal transition(+); PMID 30916824

Regulator (lncRNA or gene): CHRF
